KDM5B (lysine demethylase 5B)
Homo sapiens, ChEA3 tissue library, endocrine glands

Content: genes co-expressed with the factor in samples of this tissue

Co-expressed genes (300):
TCF24 RB1CC1 POU5F1P4 AP004290.1 NPM1P26 TEX10 APC ZFYVE26 RC3H2 FOXN2 RPL12P24 ZC3H11A RP11-392O18.2 RP11-205A8.3 SAMD8 RP11-767N6.2 TNKS2 AC007279.2 NOC3L TAF2 RIOK3 UBR4 NEMP1 RP3-522J7.5 AP004289.1
TATDN1P1 HMGB1P7 RP11-393I2.2 POU2F1 HRH1 RLF DDX6 RP11-456P18.2 FBXW7 OGFOD1P1 FERP1 RP11-397P13.6 ZNF207 ARL5B SRP72P2 PIP5K1A PRDX3P3 AP5Z1 UAP1L1 RP11-18B3.3 MXD1 RP11-101O6.2 ZNF292 KLHL24 ZNF79
LATS2 CCNT2 IGF2R TRPM7 RP11-157K17.5 ZBED6 ATP8A2P2 TMPRSS15 AC006355.3 WDR26 TET2 RP11-345I18.4 LZTFL1 RP11-544O24.2 RP1-186E20.1 RASAL2 APOBEC4 RP11-123N4.4 FBXO28 AC004945.1 MED13 ZFPM2 ABL2 MAP3K19 ERBIN
UBR5 ADNP2 PSMA2P1 RP11-45M22.4 ATP6V1C1 DIP2B GEM MTND4P15 SNAPC1 TSC1 ATG14 TP53INP1 RIMOC1 CCNT1 ASH1L LHX4 UBXN7 ZNF322P1 GLMP UBE2W AC092641.2 ARL8B TAS2R10 ATP6V1B2 SEPTIN14P12
HMGB1P14 CKS1BP3 UTP20 RP11-201O14.1 MYSM1 FRRS1 VPS41 HEXB SBNO1 OR2L13 SLFN12 ZNF654 RP1-37M3.8 PUM1 QSOX2 MARK2P8 RBM15 SLC23A1 FREY1 AP004289.2 ELL PPM1D KPNA4 GAS2L3 RP3-521E19.3
RP11-224O19.4 KYAT1 RBM27 MICU1 OGA SAMTOR RP11-365D23.2 CBX3P5 RP11-417N10.3 CLK3P2 RP11-737O24.3 RP11-575G13.2 SNX8 TET3 RPL23AP30 AC007919.18 CLTC IMMP1LP3 RP11-192M23.1 SLC25A6P5 TRHR C8orf88 RP11-474L11.5 CHRM4 CHM
SRFBP1 ZMYND19P1 PTPDC1 TAS2R63P DLX2 RNF114 KDM6A CREBRF JMJD1C RP11-463D19.2 SIRT1 PEA15 ZBTB40 CHD2 ARF4 FLCN MEX3C AC006539.3 TEAD1 ATP6V0D1 NUFIP2 ADAM20 AFF4 SWT1 SAMD11P1
DMRTA1 HNRNPC ZNF300 ZFYVE1 KLRC3 PEX13 FNIP1 CLDN24 NUP58 RBBP5 BLZF1 LY96 HECTD2 RAB3GAP2 ABCE1 CIAO2AP2 REC114 TAS2R18P RGS17P1 RNF185 CBX5P1 RPL7AP65 ZNF317 ZBTB6 RPL21P121
WASHC5 RP11-640N20.6 DCDC2C RP11-613M10.8 PLD6 ZNF35 RP11-635N19.2 KIDINS220 PPRC1 SLC3A2 TOP3A UHMK1 POU4F3 CTD-2269E23.2 WASHC2C GCNT7 LPP AGFG1 WASHC4 CBL AKAP8P1 LCORL RP11-114M5.1 ZNF281 CREB5
SKIL SLC25A39P1 HNRNPA1P49 RP11-63K6.1 AC005776.1 PIAS4 RP11-46A10.8 ST13P21 DIAPH3 AEN SNX30 MAGI2 CTD-2410N18.5 TAF5 M6PR MTCO3P19 CCDC83 MFAP3 ATP13A3 ZNF670 RP11-248C1.4 XRN1 OR10V2P CELF1 SLC12A6
KHDC4 CBARP NEU1 OSTM1 RP11-119H12.4 PPP1R15A ATF6 OVGP1 IQCJ RP11-144O23.8 BTF3P6 CTD-2522E6.4 CTD-2540L5.9 LPIN2 LAMP1 SACK1G CCNH RPP30 CTNS POLH CALHM4 ZSCAN20 USP32 VPS13B RP11-673D15.9
RP11-529H22.1 CEP162 FUBP1 C5orf34 HMGN2P17 ZNF441 RP11-673D15.8 WASHC2A RP11-718B12.5 POU5F1P3 TAS2R20 ALKBH1 ELK1 ZNF474 TMBIM6 BRAP SLC25A44 CTBP2P8 TYRP1 AP000350.6 SON KDM5C TUFT1 AMOTL2 WDR49
